Organism: Homo sapiens
Source: Harmonizome dataset HMDB Metabolites of Enzymes
Set type: metabolite
Association: protein-metabolite associations by manual literature curation
Measurement: association by literature curation

Genes (34):
- APOA1 (apolipoprotein A1)
- APOA4 (apolipoprotein A4)
- APOA5 (apolipoprotein A5)
- APOB (apolipoprotein B)
- APOC3 (apolipoprotein C3)
- APOE (apolipoprotein E)
- CD36 (CD36 molecule (CD36 blood group))
- CEL (carboxyl ester lipase)
- CES1 (carboxylesterase 1)
- CETP (cholesteryl ester transfer protein)
- CPT1A (carnitine palmitoyltransferase 1A)
- CPT1B (carnitine palmitoyltransferase 1B)
- CPT2 (carnitine palmitoyltransferase 2)
- DGAT1 (diacylglycerol O-acyltransferase 1)
- DGAT2 (diacylglycerol O-acyltransferase 2)
- LIPA (lipase A, lysosomal acid type)
- LIPC (lipase C, hepatic type)
- LIPE (lipase E, hormone sensitive type)
- LIPF (lipase F, gastric type)
- LIPG (lipase G, endothelial type)
- LPL (lipoprotein lipase)
- MGLL (monoglyceride lipase)
- MOGAT1 (monoacylglycerol O-acyltransferase 1)
- MOGAT2 (monoacylglycerol O-acyltransferase 2)
- MOGAT3 (monoacylglycerol O-acyltransferase 3)
- MTTP (microsomal triglyceride transfer protein)
- P4HB (prolyl 4-hydroxylase subunit beta)
- PLB1 (phospholipase B1)
- PNLIP (pancreatic lipase)
- PNLIPRP1 (pancreatic lipase related protein 1)
- PNLIPRP2 (pancreatic lipase related protein 2 (gene/pseudogene))
- PNPLA3 (patatin like domain 3, 1-acylglycerol-3-phosphate O-acyltransferase)
- PNPLA4 (patatin like domain 4, phospholipase and triacylglycerol lipase)
- SLC27A1 (solute carrier family 27 member 1)

Set: TG(18:3(9Z,12Z,15Z)/20:0/18:4(6Z,9Z,12Z,15Z))
Link: http://www.hmdb.ca/metabolites/HMDB55177
